Structure: ABalaapp
Species: Caenorhabditis elegans
Database: Alliance of Genome Resources curated wild-type expression
Description: embryonic cell
Identifier: WBbt:0006553
Parent terms: is a embryonic cell

Genes expressed here (5):
- ceh-37 (Homeobox domain-containing protein;Homeobox protein ceh-37): (Nematoda Life Stage, in situ reporter) PMID:26024448
- cnd-1 (Neurogenic differentiation factor 1): (Nematoda Life Stage, in situ reporter) PMID:18587405
- egl-18 (Putative transcription factor egl-18): (Nematoda Life Stage, in situ reporter) PMID:11532911
- elt-6 (Transcription factor elt-6): (Nematoda Life Stage, in situ reporter) PMID:11532911
- hlh-2 (Helix-loop-helix protein hlh-2): (Nematoda Life Stage, immunohistochemistry) PMID:9187144
